Purine metabolism
Homo sapiens, PANTHER Pathway, Enrichment Map gene sets

Identifier: P02769

Genes (4):
- GDA (guanine deaminase)
- XDH (xanthine dehydrogenase)
- AMPD3 (adenosine monophosphate deaminase 3)
- NT5E (5'-nucleotidase ecto)
